Gene list: hypertension; obesity
Species: Homo sapiens
Database: Harmonizome dataset GAD Gene-Disease Associations
Description: disease cluster belonging to disease group cardiovascular (Genetic Association Database)
Set type: disease
Association: gene-disease associations curated from genetic association studies
Measurement: genetic association by data aggregation from genome-wide association and other genetic association studies

Genes (20):
- ACE (angiotensin I converting enzyme)
- ADRA2B (adrenoceptor alpha 2B)
- ADRB3 (adrenoceptor beta 3)
- ALDH2 (aldehyde dehydrogenase 2 family member)
- APOB (apolipoprotein B)
- AVPR1A (arginine vasopressin receptor 1A)
- CAST (calpastatin)
- FAAH (fatty acid amide hydrolase)
- GJA4 (gap junction protein alpha 4)
- HSD11B1 (hydroxysteroid 11-beta dehydrogenase 1)
- LEP (leptin)
- LIPC (lipase C, hepatic type)
- LPL (lipoprotein lipase)
- NPPA (natriuretic peptide A)
- NPY2R (neuropeptide Y receptor Y2)
- PPARG (peroxisome proliferator activated receptor gamma)
- PYY (peptide YY)
- SLC4A5 (solute carrier family 4 member 5)
- TRHR (thyrotropin releasing hormone receptor)
- VWF (von Willebrand factor)
